GO term: negative regulation of cargo loading into COPII-coated vesicle
Species: Bos taurus
Database: Gene Ontology annotations
Description: Any process that stops, prevents or reduces the frequency, rate or extent of cargo loading into a COPII-coated vesicle.
Identifier: GO:1901303
Synonyms: down regulation of cargo loading into COPII vesicle; down regulation of cargo loading into COPII-coated vesicle; down regulation of cargo selection into COPII-coated vesicle; down-regulation of cargo loading into COPII vesicle; down-regulation of cargo loading into COPII-coated vesicle; down-regulation of cargo selection into COPII-coated vesicle
Parent terms: is a negative regulation of intracellular transport; is a regulation of cargo loading into COPII-coated vesicle
Regulates: negatively regulates COPII-coated vesicle cargo loading
Aspect: biological process
Evidence codes: IEA electronic annotation

Genes annotated directly (1):
- INSIG1 (insulin induced gene 1): involved in, IEA
